GO term: carbon-sulfur lyase activity
Species: Bos taurus
Database: Gene Ontology annotations
Description: Catalysis of the elimination of hydrogen sulfide or substituted H2S.
Identifier: GO:0016846
Synonyms: carbon-sulphur lyase activity
Parent terms: is a lyase activity
Child terms with annotated genes: cystathionine gamma-lyase activity (2); holocytochrome-c synthase activity (1); lactoylglutathione lyase activity (2); leukotriene-C4 synthase activity (4); selenocysteine lyase activity (1); L-cystine L-cysteine-lyase (deaminating) activity (1); cysteine-S-conjugate beta-lyase activity (4); homocysteine desulfhydrase activity (2)
Aspect: molecular function
Evidence codes: IEA electronic annotation

Genes annotated directly (1):
- CENPV (centromere protein V): enables, IEA

Further genes annotated to more specific terms (14):
- KYAT1 (kynurenine aminotransferase 1)
- CTH (cystathionine gamma-lyase)
- A0A3Q1M2L1
- MGST2 (microsomal glutathione S-transferase 2)
- SCLY (selenocysteine lyase)
- KYAT3 (kynurenine aminotransferase 3)
- ALOX5AP (arachidonate 5-lipoxygenase activating protein)
- HCCS (holocytochrome c synthase)
- LOC101905254 (lactoylglutathione lyase-like)
- A0AAF6YGX9
- LTC4S (leukotriene C4 synthase)
- LOC104968656 (kynurenine--oxoglutarate transaminase 1)
- MGST3 (microsomal glutathione S-transferase 3)
- GLO1 (glyoxalase I)
